AGC codon-amino acid adaptor activity
Nakaseomyces glabratus CBS 138, Gene Ontology annotations

A triplet codon-amino acid adaptor activity that recognizes an AGC codon.

Identifier: GO:0033446
Parent terms: is a triplet codon-amino acid adaptor activity
Aspect: molecular function
Evidence codes: ISM sequence model; ISO sequence orthology

Genes annotated directly (4):
- tS(GCU)1 (tRNA-Ser): enables, ISM PMID:9023104
- tS(GCU)2 (tRNA-Ser): enables, ISM PMID:9023104
- tS(GCU)3 (tRNA-Ser): enables, ISM PMID:9023104
- tS(GCU)4mt: enables, ISM PMID:9023104; ISO PMID:12527359
